Organism: Homo sapiens
Source: Gene Ontology annotations
Aspect: molecular function
Evidence codes: IEA electronic annotation

Genes annotated directly (1):
- AICDA (activation induced cytidine deaminase): enables, IEA

Further genes annotated to more specific terms (32):
ADA, ADA2, ADAD1, ADAD2, ADAR, ADARB1, ADARB2, ADAT1, ADAT2, AMPD1, AMPD2, AMPD3, APOBEC1, APOBEC2, APOBEC3A, APOBEC3B, APOBEC3C, APOBEC3D, APOBEC3F, APOBEC3G, APOBEC3H, ATIC, CDA, CDADC1, DCTD,
GCH1, GDA, LACC1, MAPDA, MTHFD1, MTHFD2, MTHFD2L

GO term: hydrolase activity, acting on carbon-nitrogen (but not peptide) bonds, in cyclic amidines
Catalysis of the hydrolysis of any non-peptide carbon-nitrogen bond in a cyclic amidine, a compound of the form R-C(=NH)-NH2.
Identifier: GO:0016814
Parent terms: is a hydrolase activity, acting on carbon-nitrogen (but not peptide) bonds
Child terms with annotated genes: adenosine deaminase activity (11); cytidine deaminase activity (12); dCMP deaminase activity (2); dCTP deaminase activity (2); guanine deaminase activity (1); cyclohydrolase activity (5); 2'-deoxyadenosine deaminase activity (1); adenosine-phosphate deaminase activity (3)
